Organism: Xenopus laevis
Source: Alliance of Genome Resources disease annotations
Evidence codes: IEA electronic annotation

Associated genes (1):
- pyroxd1.L (pyridine nucleotide-disulphide oxidoreductase domain 1 L homeolog): implicated via orthology, IEA based on PYROXD1 (Hsa)

Disease: myofibrillar myopathy 8
A myofibrillar myopathy that is characterized by childhood onset of slowly progressive proximal muscle weakness and atrophy resulting in increased falls, gait problems, and difficulty running or climbing stairs, and has material basis in autosomal recessive inheritance of homozygous or compound heterozygous mutation in the PYROXD1 gene on chromosome 12p12.
Identifier: DOID:0080308
Synonyms: MFM8; PYROXD1-RELATED CONDITION
Parent terms: is a autosomal recessive disease; is a myofibrillar myopathy
